regulation of low-density lipoprotein particle clearance
Sus scrofa, Gene Ontology annotations

Any process that modulates the rate, frequency or extent of low-density lipoprotein particle clearance. Low-density lipoprotein particle clearance is the process in which a low-density lipoprotein particle is removed from the blood via receptor-mediated endocytosis and its constituent parts degraded.

Identifier: GO:0010988
Parent terms: is a regulation of lipoprotein particle clearance
Regulates: regulates low-density lipoprotein particle clearance
Child terms with annotated genes: negative regulation of low-density lipoprotein particle clearance (4); positive regulation of low-density lipoprotein particle clearance (2)
Aspect: biological process
Evidence codes: IEA electronic annotation

Genes annotated directly (1):
- NR1H4 (nuclear receptor subfamily 1 group H member 4): involved in, IEA

Further genes annotated to more specific terms (6):
- APOC3 (apolipoprotein C3)
- IL19 (interleukin 19)
- LDLRAP1 (low density lipoprotein receptor adaptor protein 1)
- MYLIP (myosin regulatory light chain interacting protein)
- PCSK9 (proprotein convertase subtilisin/kexin type 9)
- TREM2 (triggering receptor expressed on myeloid cells 2)
